Gene set: Dihydroergotamine mesylate TTD 00007583
Species: Homo sapiens
Database: Enrichr library DSigDB
Set type: genes related to a drug: targets, kinase assay hits, perturbation signatures and literature links
Resource: http://tanlab.ucdenver.edu/DSigDB/DSigDBv1.0/

Genes (13):
- AR (androgen receptor)
- DRD1 (dopamine receptor D1)
- DRD2 (dopamine receptor D2)
- DRD3 (dopamine receptor D3)
- FASN (fatty acid synthase)
- HTR1B (5-hydroxytryptamine receptor 1B)
- HTR1D (5-hydroxytryptamine receptor 1D)
- HTR1E (5-hydroxytryptamine receptor 1E)
- HTR1F (5-hydroxytryptamine receptor 1F)
- HTR5A (5-hydroxytryptamine receptor 5A)
- HTR7 (5-hydroxytryptamine receptor 7)
- MAPT (microtubule associated protein tau)
- TDP1 (tyrosyl-DNA phosphodiesterase 1)
